(4R)-4-ammoniopentanoate
Homo sapiens, Probes & Drugs

Targets (16):
- GABRA2 (gamma-aminobutyric acid type A receptor subunit alpha2): biochemical pActivity 5.3
- GABRG1 (gamma-aminobutyric acid type A receptor subunit gamma1): biochemical pActivity 5.3
- GABRP (gamma-aminobutyric acid type A receptor subunit pi): biochemical pActivity 5.3
- GABRA1 (gamma-aminobutyric acid type A receptor subunit alpha1): biochemical pActivity 5.3
- GABRG2 (gamma-aminobutyric acid type A receptor subunit gamma2): biochemical pActivity 5.3
- GABRB1 (gamma-aminobutyric acid type A receptor subunit beta1): biochemical pActivity 5.3
- GABRE (gamma-aminobutyric acid type A receptor subunit epsilon): biochemical pActivity 5.3
- GABRD (gamma-aminobutyric acid type A receptor subunit delta): biochemical pActivity 5.3
- GABRA4 (gamma-aminobutyric acid type A receptor subunit alpha4): biochemical pActivity 5.3
- GABRQ (gamma-aminobutyric acid type A receptor subunit theta): biochemical pActivity 5.3
- GABRA3 (gamma-aminobutyric acid type A receptor subunit alpha3): biochemical pActivity 5.3
- GABRB3 (gamma-aminobutyric acid type A receptor subunit beta3): biochemical pActivity 5.3
- GABRA6 (gamma-aminobutyric acid type A receptor subunit alpha6): biochemical pActivity 5.3
- GABRA5 (gamma-aminobutyric acid type A receptor subunit alpha5): biochemical pActivity 5.3
- GABRG3 (gamma-aminobutyric acid type A receptor subunit gamma3): biochemical pActivity 5.3
- GABRB2 (gamma-aminobutyric acid type A receptor subunit beta2): biochemical pActivity 5.3
